Organism: Homo sapiens
Source: DrugCentral

Targets (5):
- GABRA1 (gamma-aminobutyric acid type A receptor subunit alpha1): positive allosteric modulator; mechanism of action; pKi 7.708; ion channel
- GABRB1 (gamma-aminobutyric acid type A receptor subunit beta1): positive allosteric modulator; mechanism of action; pKi 7.708; ion channel
- GABRA2 (gamma-aminobutyric acid type A receptor subunit alpha2): positive allosteric modulator; mechanism of action; pKi 6.688; ion channel
- GABRG2 (gamma-aminobutyric acid type A receptor subunit gamma2): positive allosteric modulator; mechanism of action; pKi 7.708; ion channel
- GABRA3 (gamma-aminobutyric acid type A receptor subunit alpha3): positive allosteric modulator; mechanism of action; pKi 6.627; ion channel

Compound: quazepam
